Organism: Danio rerio
Source: Alliance of Genome Resources disease annotations
Evidence codes: IEA electronic annotation

Associated genes (1):
- gpx3 (glutathione peroxidase 3): implicated via orthology, IEA based on GPX3 (Hsa)

Disease: intracranial sinus thrombosis
Formation or presence of a blood clot (THROMBUS) in the CRANIAL SINUSES, large endothelium-lined venous channels situated within the SKULL. Intracranial sinuses, also called cranial venous sinuses, include the superior sagittal, cavernous, lateral, petrous sinuses, and many others. Cranial sinus thrombosis can lead to severe HEADACHE; SEIZURE; and other neurological defects.
Identifier: DOID:3572
Synonyms: cerebral sinovenous thrombosis; Cranial Sinus Thromboses; Cranial Sinus Thrombosis; Cranial Venous Sinus Thrombosis; CSVT; Intracranial Sinus Thrombophlebitis
Parent terms: is a intracranial thrombosis
